microRNA set: FTSJ3
Species: Homo sapiens
Database: miEAA, miRTarBase mature

microRNAs (33):
- hsa-miR-4651
- hsa-miR-4728-5p
- hsa-miR-491-5p
- hsa-miR-506-5p
- hsa-miR-1265
- hsa-miR-6803-5p
- hsa-miR-330-5p
- hsa-miR-3175
- hsa-miR-6769b-5p
- hsa-miR-1343-5p
- hsa-miR-6835-5p
- hsa-miR-6756-5p
- hsa-miR-3150a-3p
- hsa-miR-6842-5p
- hsa-miR-873-5p
- hsa-miR-6785-5p
- hsa-miR-4721
- hsa-miR-4720-3p
- hsa-miR-6751-5p
- hsa-miR-6825-5p
- hsa-miR-608
- hsa-miR-6763-5p
- hsa-miR-149-3p
- hsa-miR-939-5p
- hsa-miR-6766-5p
- hsa-miR-2392
- hsa-miR-892c-5p
- hsa-miR-92a-2-5p
- hsa-miR-6752-5p
- hsa-miR-27a-5p
- hsa-miR-3158-3p
- hsa-miR-7110-5p
- hsa-miR-6883-5p
